microRNA set: solute:sodium symporter activity (GO:0015370)
Species: Homo sapiens
Database: miEAA, GO Annotations indirect mature

microRNAs (8):
hsa-miR-1228-3p, hsa-miR-3074-5p, hsa-miR-335-5p, hsa-miR-6072, hsa-miR-670-3p, hsa-miR-6891-3p, hsa-miR-7702, hsa-miR-8064
